# Human polyomavirus 9 small T antigen

Organism: Homo sapiens
Source: Enrichr library Virus-Host PPI P-HIPSTer 2020
Set type: human proteins that interact, or are predicted to interact, with a virus or viral protein
Resource: http://phipster.org/

Genes (29):
BAG3, YWHAG, UBC, SRC, PPP1CC, APP, COPB1, YWHAQ, SFN, RB1, ATM, TNNI2, STAT1, SGTA, EP300, SMARCA4, HSPA4, STAT3, CUL1, YWHAE, PPP2CA, YWHAH, PPP2R1B, ARFIP2, PPP1CA,
ESR1, CHERP, YWHAZ, YWHAB
